# extracellular region (GO:0005576)

Organism: Rattus norvegicus
Source: miEAA, GO Annotations indirect mature

microRNAs (22):
- rno-let-7d-5p
- rno-miR-1-3p
- rno-miR-10b-5p
- rno-miR-124-3p
- rno-miR-133a-3p
- rno-miR-133b-3p
- rno-miR-134-5p
- rno-miR-150-5p
- rno-miR-17-5p
- rno-miR-190a-5p
- rno-miR-200a-3p
- rno-miR-203a-3p
- rno-miR-206-3p
- rno-miR-26b-5p
- rno-miR-27b-3p
- rno-miR-29a-3p
- rno-miR-29b-3p
- rno-miR-30c-5p
- rno-miR-322-5p
- rno-miR-376b-5p
- rno-miR-378a-3p
- rno-miR-378a-5p
